Organism: Homo sapiens
Source: miEAA, NPInter mature

microRNAs (12):
hsa-miR-1236-3p, hsa-miR-188-3p, hsa-miR-205-3p, hsa-miR-29a-3p, hsa-miR-3151-5p, hsa-miR-3163, hsa-miR-3187-3p, hsa-miR-433-3p, hsa-miR-486-3p, hsa-miR-647, hsa-miR-92a-1-5p, hsa-miR-92a-2-5p

microRNA set: PER2
